ZNF511 (zinc finger protein 511)
Homo sapiens, ChEA3 tissue library, prostate

Content: genes co-expressed with the factor in samples of this tissue

Co-expressed genes (300):
YIF1B MRPL17 OXLD1 HMBS ISOC2 SLC25A11 MLX NT5C3B GAMT DDX28 FAM174C CLPP PYCR1 MRPL16 MRPL12 SLC25A10 MRPL38 MRPL40 STK32C NDUFB10 C1QBP COA4 MESP2 NDUFS3 RUVBL1
MRPS12 PIERCE1 ETV2 SLC39A3 ADCK2 FARSA ECHS1 ALDH18A1 SHMT1 MPDU1 F12 MTCH2 SDHAF1 UQCRFS1 C11orf98 ZNF232 POLD2 DLL3 IMP3 SMIM45 SMKR1 RNASEH2A TLE6 ALDH1B1 HINT2
AIMP2 CDK5 RPS19BP1 DDT MRPL58 PRPS1 MRM3 HNRNPF ANTKMT TOMM22 NUDT8 ATP5F1C JPT1 WRAP53 CHCHD10 MRPL4 UBL4A WNT10B YDJC ALKBH2 MRPL49 EMC6 RPP25L MDH2 NSMCE3
MRPL37 AHSA1 NDUFA8 EIF3K NEIL2 COX5A NPM3 PTPMT1 THEM6 SMARCD2 TMEM106C METTL26 SEPHS1 DDX49 RPL22L1 DUSP9 TMX2 SAC3D1 VPS25 PDXP AHCY MCAT TLCD1 FBXW9 CSAG1
ACY1 HSD17B10 TUBG1 LSM4 PSMC4 MRPL21 HNRNPL TSFM CCDC106 FOXRED1 HDHD5 SYCE2 FLYWCH2 TTLL12 TIMM10 YARS2 ACOT2 AP1S1 MRPL57 NAA38 GSC POLR2I GTF3A MAGEA3 ERAL1
NHP2 POP7 MRPL18 COQ9 PTGES2 CYREN DGCR6L MAGEA6 COPS3 MAGEF1 R3HCC1 PODXL2 RCC1L ODAD3 GCAT EIF4A1 YIF1A MRPL24 MRPS16 TRAP1 ATP6V1F PAM16 LYSMD2 ZNHIT2 CHST14
SIGMAR1 MAGEA12 RSPH14 MIF HDDC3 COX6B1 ELAVL1 MLST8 DOLK PEX16 RPL19 UQCR11 DCTPP1 RNF113A RP5-1028K7.3 MRPL45 MRPS34 NDUFA7 SGTA PRDM12 GALR2 MAGEA2 CLDND2 PSMD8 ECHDC3
NDUFB11 COPZ1 HSD17B8 CCDC167 DOLPP1 PSMD3 ACOT1 NDUFAF8 NME1 COPRS SENP3 PRDX2 KARS1 NAA10 SNRNP25 ICAM3 DLAT TMEM147 PNMA6A RPL27 CDPF1 PRELID1 PCCB C19orf53 HAX1
APRT TST EPOP SURF1 SSNA1 NCBP2AS2 NIPSNAP1 PNPO ENDOG TIMM23 NDUFAB1 COX8A GOT1 RPA1 ALOX15 SCO2 CBX8 GET3 MRPL15 TPI1 MRPS18A GSS B4GAT1 REPIN1 MPP2
NT5M TACO1 MACROD1 P3H4 SLC25A5 PGAM5 GPI SFXN1 CMBL SNAPC2 EIF4EBP1 RTN4RL2 SPG21 MRPL41 YWHAE ZP3 TAFA4 MKS1 MRPS18B TXNL4A TBCB FUOM LSM2 FRAT2 TEDC2
NAXE UQCC4 NDUFB4 DPCD CENPM POP4 MRPL51 POLE3 SNU13 TALDO1 LAGE3 UBE2S GAL ABCB6 ATP6V0E2 PAGR1 ABCC6P2 MRPL54 CUEDC2 MRPS2 ENTR1 TBL2 TK1 COMT GPS1
ATP5MF BANF1 CCNE1 ATP5F1B TXN2 EIF3B CSAG3 EID2 ALKBH5 CCDC177 PDCD5 PES1 HBQ1 GSR SLC25A15 TMEM203 CIAO2B PRMT5 H2AZ1 RPUSD1 PGAP2 PIGW RMDN3 RDM1 SMG8
